Organism: Homo sapiens
Source: Enrichr library PFOCR Pathways 2023
Set type: genes read from a pathway figure of a published paper
Resource: https://pfocr.wikipathways.org/

Genes (10):
STX12, STX7, STX8, VAMP8, VAMP4, IGF1, SGK3, PDK1, VTI1B, STX6

Set: PMC6824681 F10
Study: PMC6824681
